Organism: Homo sapiens
Source: Enrichr library DSigDB
Set type: genes related to a drug: targets, kinase assay hits, perturbation signatures and literature links
Resource: http://tanlab.ucdenver.edu/DSigDB/DSigDBv1.0/

Genes (51):
- ABCB1 (ATP binding cassette subfamily B member 1)
- ABCC1 (ATP binding cassette subfamily C member 1 (ABCC1 blood group))
- ABCG2 (ATP binding cassette subfamily G member 2 (JR blood group))
- AR (androgen receptor)
- ASNS (asparagine synthetase (glutamine-hydrolyzing))
- CHRM4 (cholinergic receptor muscarinic 4)
- CRH (corticotropin releasing hormone)
- CYP2D6 (cytochrome P450 family 2 subfamily D member 6 (gene/pseudogene))
- CYP3A4 (cytochrome P450 family 3 subfamily A member 4)
- CYP3A5 (cytochrome P450 family 3 subfamily A member 5)
- DEPP1 (DEPP autophagy regulator 1)
- DRD1 (dopamine receptor D1)
- DRD2 (dopamine receptor D2)
- DRD3 (dopamine receptor D3)
- DRD4 (dopamine receptor D4)
- DTNBP1 (dystrobrevin binding protein 1)
- FASN (fatty acid synthase)
- FNDC4 (fibronectin type III domain containing 4)
- GDPD3 (glycerophosphodiester phosphodiesterase domain containing 3)
- GMNN (geminin DNA replication inhibitor)
- GSTP1 (glutathione S-transferase pi 1)
- HMGCR (3-hydroxy-3-methylglutaryl-CoA reductase)
- HMGCS1 (3-hydroxy-3-methylglutaryl-CoA synthase 1)
- HTR1A (5-hydroxytryptamine receptor 1A)
- HTR1D (5-hydroxytryptamine receptor 1D)
- HTR2A (5-hydroxytryptamine receptor 2A)
- HTR2B (5-hydroxytryptamine receptor 2B)
- HTR7 (5-hydroxytryptamine receptor 7)
- IL1B (interleukin 1 beta)
- INHBE (inhibin subunit beta E)
- KCNH2 (potassium voltage-gated channel subfamily H member 2)
- LDLR (low density lipoprotein receptor)
- MCHR1 (melanin concentrating hormone receptor 1)
- MTOR (mechanistic target of rapamycin kinase)
- NR0B2 (nuclear receptor subfamily 0 group B member 2)
- NR1I2 (nuclear receptor subfamily 1 group I member 2)
- NUPR1 (nuclear protein 1, transcriptional regulator)
- PRL (prolactin)
- QKI (QKI, KH domain containing RNA binding)
- SC5D (sterol-C5-desaturase)
- SCD (stearoyl-CoA desaturase)
- SERPINA3 (serpin family A member 3)
- SIGMAR1 (sigma receptor chaperone 1)
- SLC18A2 (solute carrier family 18 member A2)
- SLC22A2 (solute carrier family 22 member 2)
- SLC2A4 (solute carrier family 2 member 4)
- SNAP25 (synaptosome associated protein 25)
- SREBF2 (sterol regulatory element binding transcription factor 2)
- TAGLN (transgelin)
- TDP1 (tyrosyl-DNA phosphodiesterase 1)
- WIPI1 (WD repeat domain, phosphoinositide interacting 1)

Gene set: haloperidol CTD 00006071
